# GPT2 (bifunctional glycerol-3-phosphate/glycerone-phosphate O-acyltransferase GPT2)

Organism: Saccharomyces cerevisiae
Source: TFLink, small-scale evidence

Targets (37):
- DAL80 (Dal80p): electrophoretic mobility shift assay,full identification by RNA sequencing,northern blot,reverse transcription pcr,tag visualisation by enzyme assay,tag visualisation by fluorescence [Yeastract]; PMID 22039046, 19521502, 9106207, 9171383, 24170807, 19380492 and 1 more
- UGA4 (Uga4p): array technology/partial DNA sequence identification by hybridization,chromatin immunoprecipitation assay,full identification by RNA sequencing,northern blot,quantitative reverse transcription pcr,tag visualisation by enzyme assay [Yeastract]; PMID 29058647, 17975075, 26899143, 11137008, 24170807, 19380492 and 2 more
- UGA2 (succinate-semialdehyde dehydrogenase (NAD(P)(+))): full identification by RNA sequencing,quantitative reverse transcription pcr [Yeastract]; PMID 24170807, 26899143, 29620523
- GZF3 (Gzf3p): chromatin immunoprecipitation array,northern blot,tag visualisation by fluorescence [Yeastract]; PMID 26967983, 15343339, 9171383, 24170807, 29620523
- ARO9 (aromatic-amino-acid:2-oxoglutarate transaminase): full identification by RNA sequencing,quantitative reverse transcription pcr,reverse transcription pcr [Yeastract]; PMID 24170807, 27908775, 29620523, 23651256
- DAL1 (allantoinase): quantitative reverse transcription pcr [Yeastract]; PMID 26899143, 24170807
- ARO80 (Aro80p): quantitative reverse transcription pcr,reverse transcription pcr [Yeastract]; PMID 27908775, 24170807, 23651256
- GAL1 (galactokinase): quantitative reverse transcription pcr [Yeastract]; PMID 26419331, 24170807
- DAL2 (allantoicase): chromatin immunoprecipitation array,full identification by RNA sequencing,quantitative reverse transcription pcr [Yeastract]; PMID 24170807, 26899143, 15343339, 29620523
- DAL4 (allantoin permease): full identification by RNA sequencing,quantitative reverse transcription pcr [Yeastract]; PMID 24170807, 26899143, 29620523
- SUC2 (beta-fructofuranosidase SUC2): reverse transcription pcr [Yeastract]; PMID 15780659, 24170807
- ASP3-1 (asparaginase ASP3-1): array technology/partial DNA sequence identification by hybridization,northern blot [Yeastract]; PMID 24170807, 12489124, 20385592, 20817754
- DUR12 (bifunctional urea carboxylase/allophanate hydrolase): array technology/partial DNA sequence identification by hybridization,full identification by RNA sequencing,quantitative reverse transcription pcr [Yeastract]; PMID 30246534, 26899143, 11137008, 24170807, 29620523
- ATG8 (ubiquitin-like protein ATG8): reverse transcription pcr [Yeastract]; PMID 24170807, 26649943
- ARO10 (phenylpyruvate decarboxylase ARO10): quantitative reverse transcription pcr,reverse transcription pcr [Yeastract]; PMID 27908775, 24170807, 23651256
- UGA1 (4-aminobutyrate transaminase): array technology/partial DNA sequence identification by hybridization,full identification by RNA sequencing,quantitative reverse transcription pcr [Yeastract]; PMID 24170807, 26899143, 11137008, 29620523
- MEP2 (ammonium permease MEP2): array technology/partial DNA sequence identification by hybridization,chromatin immunoprecipitation array,electrophoretic mobility shift assay,full identification by RNA sequencing,quantitative reverse transcription pcr,tag visualisation by enzyme assay,tag visualisation by fluorescence [Yeastract]; PMID 15343339, 11137008, 24170807, 24644271, 9234685, 29620523
- MEP1 (ammonium permease MEP1): full identification by RNA sequencing,tag visualisation by enzyme assay [Yeastract]; PMID 24170807, 9234685, 29620523
- PUT1 (proline dehydrogenase): array technology/partial DNA sequence identification by hybridization,chromatin immunoprecipitation assay,full identification by RNA sequencing,northern blot,quantitative reverse transcription pcr,tag visualisation by enzyme assay [Yeastract]; PMID 19574222, 12796300, 26899143, 11137008, 24170807, 8622686 and 1 more
- ATG9 (autophagy protein ATG9): reverse transcription pcr [Yeastract]; PMID 24170807, 26649943
- GAP1 (amino acid permease GAP1): array technology/partial DNA sequence identification by hybridization,chromatin immunoprecipitation assay,experimental interaction detection,northern blot,quantitative reverse transcription pcr,reverse transcription pcr,tag visualisation by enzyme assay,tag visualisation by fluorescence [Yeastract]; PMID 19104072, 8636059, 29782489, 27908775, 9106207, 7568152 and 8 more
- DAL3 (ureidoglycolate hydrolase): full identification by RNA sequencing,quantitative reverse transcription pcr,tag visualisation by enzyme assay [Yeastract]; PMID 9171383, 26899143, 24170807, 29620523
- CAN1 (arginine permease CAN1): chromatin immunoprecipitation array,full identification by RNA sequencing,quantitative reverse transcription pcr [Yeastract]; PMID 24170807, 26899143, 15343339, 29620523
- DAL5 (allantoate permease): chromatin immunoprecipitation assay,full identification by RNA sequencing,northern blot,quantitative reverse transcription pcr,reverse transcription pcr [Yeastract]; PMID 19104072, 22039046, 20974806, 26899143, 26259534, 18245087 and 5 more
- ENA1 (Na(+)/Li(+)-exporting P-type ATPase ENA1): chromatin immunoprecipitation array,full identification by RNA sequencing,northern blot [Yeastract]; PMID 24170807, 15343339, 11457832, 29620523
- GPT2 (bifunctional glycerol-3-phosphate/glycerone-phosphate O-acyltransferase GPT2): array technology/partial DNA sequence identification by hybridization,chromatin immunoprecipitation assay,full identification by RNA sequencing,quantitative reverse transcription pcr,tag visualisation by enzyme assay [Yeastract]; PMID 9171427, 20385592, 27908775, 24170807, 19380492, 29620523
- GAT1 (Gat1p): array technology/partial DNA sequence identification by hybridization,chromatin immunoprecipitation assay,full identification by RNA sequencing,quantitative reverse transcription pcr,tag visualisation by enzyme assay [Yeastract]; PMID 9171427, 20385592, 27908775, 24170807, 19380492, 29620523
- CIT2 (citrate (Si)-synthase CIT2): full identification by RNA sequencing,tag visualisation by enzyme assay [Yeastract]; PMID 24170807, 17254574, 29620523
- ATG29 (Atg29p): full identification by RNA sequencing,reverse transcription pcr [Yeastract]; PMID 24170807, 29620523, 26649943
- DUR3 (Dur3p): full identification by RNA sequencing,quantitative reverse transcription pcr [Yeastract]; PMID 24170807, 26899143, 30246534, 29620523
- CPS1 (Gly-Xaa carboxypeptidase): array technology/partial DNA sequence identification by hybridization,full identification by RNA sequencing,northern blot [Yeastract]; PMID 9287023, 11137008, 24170807, 29620523
- ATG32 (mitophagy protein ATG32): reverse transcription pcr [Yeastract]; PMID 24170807, 26649943
- GLN1 (glutamate--ammonia ligase): array technology/partial DNA sequence identification by hybridization,tag visualisation by enzyme assay [Yeastract]; PMID 7568152, 11137008, 24170807
- PUT4 (proline permease PUT4): full identification by RNA sequencing,quantitative reverse transcription pcr [Yeastract]; PMID 24170807, 26899143, 29620523
- MEP3 (ammonium permease MEP3): full identification by RNA sequencing,tag visualisation by enzyme assay [Yeastract]; PMID 24170807, 9234685, 29620523
- GDH1 (glutamate dehydrogenase (NADP(+)) GDH1): full identification by RNA sequencing,tag visualisation by enzyme assay [Yeastract]; PMID 24170807, 12054566, 29620523
- CAR1 (arginase): array technology/partial DNA sequence identification by hybridization,northern blot,quantitative reverse transcription pcr [Yeastract]; PMID 26899143, 8816501, 11137008, 24170807
